# dense core granule biogenesis (GO:0061110)

Organism: Mus musculus
Source: miEAA, GO Annotations indirect mature

microRNAs (2):
mmu-miR-340-5p, mmu-miR-362-5p
